serotonergic synapse (GO:0099154)
Mus musculus, miEAA, GO Annotations indirect mature

microRNAs (4):
- mmu-miR-149-5p
- mmu-miR-16-5p
- mmu-miR-1192
- mmu-miR-495-3p
